Organism: Mus musculus
Source: Alliance of Genome Resources disease annotations
Evidence codes: IEA electronic annotation

Associated genes (1):
- Man2c1 (mannosidase, alpha, class 2C, member 1): implicated via orthology, IEA based on MAN2C1 (Hsa)

Disease: congenital disorder of deglycosylation 2
A carbohydrate metabolic disorder characterized by variable associated features such as dysmorphic facies, impaired intellectual development, and brain anomalies, including polymicrogyria, interhemispheric cysts, hypothalamic hamartoma, callosal anomalies, and hypoplasia of brainstem and cerebellar vermis that has material basis in homozygous or compound heterozygous mutation in the MAN2C1 gene on chromosome 15q24.
Identifier: DOID:0060990
Synonyms: CDDG2; MAN2C1-RELATED DISORDER
Parent terms: is a autosomal recessive disease; is a congenital disorder of deglycosylation; is a intellectual disability; is a Facies; is a brain disease
